Relations of Homo sapiens OSBPL10 in MSigDB transcription factor motif sets, through Pathway Commons

OSBPL10 has its expression controlled by MAX; MAZ; MYC; NHLH1; REPIN1; SP1; TCF3.